Organism: Gallus gallus
Source: miRDB v6.0
Method: targets predicted by MirTarget, scored from 50 to 100; a score above 80 is most likely real

Predicted targets, score 80 to 90 (84):
ADAMTS1 ADAMTS6 ADPGK ADRB2 AGMO ARL6IP5 ATP6AP2 ATP6V1B2 B3GALT2 BCL11A BCL7A BTAF1 C17orf78 CCZ1 CLCN3 CORO1C CPED1 CUL2 DACT2 DIABLO DLG1 DUSP14 E2F5 ELF1 EPC1
ERBIN ETS1 FAN1 FBLN5 FNIP2 FOXP1 FRS2 GAS7 GDAP1L1 GNPDA2 GPD2 GPX7 HIVEP3 ING4 KAT6A KCNQ3 LETM1 LHX9 MAGI2 MANEA MCTP1 MEOX2 MGST1 MNT MTHFD2
NAALADL2 NCOR2 NFATC3 NOX3 NRP1 ONECUT2 PAFAH1B2 PECAM1 PFKFB4 PPM1G PTBP1 RAB3C RAB5A RNF44 SLC19A3 SLC44A1 SLU7 SNX4 SRI SYT1 SYT4 TGIF1 TOMM70 TRPC6 UNC119B
UPF1 VGLL4 WAPL WHSC1 XKR6 YWHAZ ZNF326 ZNF654 ZNRF2

Predicted targets, score 90 to 100 (37):
ACTA2, ACTB, ANP32E, ATP6V1H, BEND7, CLTC, DOK7, GAK, GALC, GLCCI1, IL13RA2, IP6K2, JOSD1, KANK1, KLF4, MIPOL1, MMD, MON2, MYLK, NEDD9, PDE7A, PDIK1L, PTPRB, PTPRG, RAPGEF2,
SALL3, SAMD8, SH3BGRL, SLC13A4, SLC39A9, STAG2, SUZ12, UBXN10, USP31, WDR48, XPO6, ZNF236

Transcript models since retired from RefSeq, score 80 or more (69):
XM_003643964 XM_004935191 XM_004935194 XM_004940450 XM_004947062 XM_004947063 XM_004947064 XM_004947065 XM_004947066 XM_004947068 XM_004949389 XM_004949394 XM_015275131 XM_015275621 XM_015275834 XM_015277606 XM_015277608 XM_015277610 XM_015278228 XM_015278229 XM_015278230 XM_015278687 XM_015278728 XM_015278775 XM_015278844
XM_015278895 XM_015279600 XM_015280065 XM_015280066 XM_015282415 XM_015282943 XM_015282946 XM_015283465 XM_015283741 XM_015283742 XM_015283860 XM_015285321 XM_015285322 XM_015285323 XM_015285324 XM_015285325 XM_015285326 XM_015285327 XM_015285328 XM_015286092 XM_015286513 XM_015286808 XM_015288296 XM_015288542 XM_015288544
XM_015288545 XM_015291057 XM_015292936 XM_015293116 XM_015293118 XM_015293121 XM_015294701 XM_015296702 XM_015296703 XM_015296705 XM_015296708 XM_015296712 XM_015296714 XM_015296946 XM_015297573 XM_015297817 XM_015298876 XM_015302302 XM_419777

microRNA: gga-miR-6670-5p
